GO Molecular Function Annotations 2023
Organism: Homo sapiens
Source: Harmonizome
curated annotations of genes with molecular functions

## pyrimidine ribonucleotide binding
Interacting selectively and non-covalently with a pyrimidine ribonucleotide, any compound consisting of a pyrimidine ribonucleoside that is esterified with (ortho)phosphate or an oligophosphate at any hydroxyl group on the ribose moiety. (Gene Ontology, GO_0032557)
Genes: MTPAP

## hemi-methylated DNA-binding
Interacting selectively and non-covalently with double-stranded hemi-methylated DNA at replication foci (one strand methylated, while the other strand is unmethylated). Methylation of cytosine or adenine in DNA is an important mechanism for establishing stable heritable epigenetic marks. (Gene Ontology, GO_0044729)
Genes: EGR1, UHRF1, WT1

## ferroxidase activity
Catalysis of the reaction: 4 Fe2+ + 4 H+ + O2 = 4 Fe3+ + 2 H2O. (Gene Ontology, GO_0004322)
Genes: CP, FTH1, FTMT, FXN, HEPH, HEPHL1

## interleukin-12 alpha subunit binding
Interacting selectively and non-covalently with the alpha subunit of interleukin-12. (Gene Ontology, GO_0042164)
Genes: IL12B

## BH3 domain binding
Interacting selectively and non-covalently with the BH3 domain of a protein of the Bcl-2 family. The BH3 domain is a potent death domain and has an important role in protein-protein interactions and in cell death. (Gene Ontology, GO_0051434)
Genes: BAX, BCL2, BCL2L1, IRGM, MCL1, RACK1

## heteroduplex DNA loop binding
Interacting selectively and non-covalently with DNA containing a loop. A loop occurs when DNA contains a large insertion or deletion that causes a region of unpaired single-stranded DNA to loop out, while the rest of the DNA is in a paired double-stranded configuration. (Gene Ontology, GO_0000404)
Genes: XPC

## tumor necrosis factor binding
Interacting selectively and non-covalently with tumor necrosis factor, a proinflammatory cytokine produced by monocytes and macrophages. (Gene Ontology, GO_0043120)
Genes: A2M, TMC8, TNFRSF1A, TNFRSF1B, TRAF2

## cyclase activator activity
Increases the activity of an enzyme that catalyzes a ring closure reaction. (Gene Ontology, GO_0010853)
Genes: CALM1, CALM2, CALM3, GNAS, GUCA2A, GUCA2B

## RNA ligase activity
Catalysis of the formation of a phosphodiester bond between a hydroxyl group at the end of one RNA chain and the 5'-phosphate group at the end of another. (Gene Ontology, GO_0008452)
Genes: RLIG1, RTCB

## single guanine insertion binding
Interacting selectively and non-covalently with double-stranded DNA containing a single guanine insertion or a deletion that results in an unpaired guanine. (Gene Ontology, GO_0032142)
Genes: MSH2, MSH3, MSH6

## MH1 domain binding
Interacting selectively and non-covalently with the MH1 (MAD homology 1) domain of a protein. The MH1 domain is found at the amino terminus of MAD related proteins such as Smads and can mediate DNA binding in some proteins. Smads also use the MH1 domain to interact with some transcription factors. (Gene Ontology, GO_0035501)
Genes: HMGA2

## all-trans retinal binding
Interacting selectively and non-covalently with all-trans retinal, a compound that plays an important role in the visual process in most vertebrates. All-trans retinal (trans r., visual yellow) results from the bleaching of rhodopsin by light, in which the 11-cis form is converted to the all-trans form. Retinal is one of the forms of vitamin A. (Gene Ontology, GO_0005503)
Genes: ABCA4, ADH4, CYP27C1, CYP2W1, OPN3

## Atg12 transferase activity
Catalysis of the transfer of ATG12 from one protein to another via the reaction X-ATG12 + Y --> Y-ATG12 + X, where both X-ATG12 and Y-ATG12 are covalent linkages. (Gene Ontology, GO_0019777)
Genes: ATG10, ATG3

## telomeric repeat-containing RNA binding
Genes: HNRNPA1, KDM1A

## phosphoamidase activity
Genes: ALPL

## eukaryotic initiation factor 4G binding
Interacting selectively and non-covalently with eukaryotic initiation factor 4G, a polypeptide factor involved in the initiation of ribosome-mediated translation. (Gene Ontology, GO_0031370)
Genes: EIF4E

## MHC class Ib protein complex binding
Genes: CYRIB, KLRD1, LILRB1, LILRB2

## selenocysteine insertion sequence binding
Interacting selectively and non-covalently with the selenocysteine insertion sequence (SECIS), a regulatory sequence within mRNA which directs incorporation of a selenocysteine at a stop codon (UGA) during translation. (Gene Ontology, GO_0035368)
Genes: SECISBP2, SECISBP2L

## phytoceramidase activity
Catalysis of the reaction: a phytoceramide + H2O = a fatty acid + phytosphingosine. (Gene Ontology, GO_0070774)
Genes: ACER3

## double-stranded DNA endonuclease activity
Genes: RAG1

## U4atac snRNA binding
Genes: GEMIN5, PRPF31, SNU13

## F-box domain binding
Interacting selectively and non-covalently with an F-box domain of a protein. (Gene Ontology, GO_1990444)
Genes: PRKN, SKP1, STYX

## cholate 7-alpha-dehydrogenase activity
Catalysis of the reaction: cholate + NAD(+) = 3alpha,12alpha-dihydroxy-7-oxo-5beta-cholanate + H(+) + NADH. (Gene Ontology, GO_0008709)
Genes: HSD17B10

## 3'-flap-structured DNA binding
Genes: WRN

## L-iduronidase activity
Catalysis of the hydrolysis of alpha-L-iduronosidic linkages in dermatan sulfate. (Gene Ontology, GO_0003940)
Genes: IDUA

## activin receptor binding
Interacting selectively and non-covalently with an activin receptor. (Gene Ontology, GO_0070697)
Genes: INHBA, MAGI2, NODAL, SMAD6

## trehalase activity
Catalysis of the hydrolysis of trehalose or a trehalose derivative. (Gene Ontology, GO_0015927)
Genes: TREH

## 8-hydroxy-dADP phosphatase activity
Catalysis of the reaction8-hydroxy-dADP + H2O = 8-hydroxy-dAMP + phosphate. (Gene Ontology, GO_0044717)
Genes: NUDT18

## molybdenum ion binding
Interacting selectively and non-covalently with molybdenum (Mo) ions. (Gene Ontology, GO_0030151)
Genes: MTARC1, MTARC2

## double-stranded DNA helicase activity
Genes: IGHMBP2, UPF1

